# phosphatidylethanolamine biosynthetic process

Organism: Candida dubliniensis CD36
Source: Gene Ontology annotations
Aspect: biological process
Evidence codes: IEA electronic annotation

The chemical reactions and pathways resulting in the formation of phosphatidylethanolamine, any of a class of glycerophospholipids in which a phosphatidyl group is esterified to the hydroxyl group of ethanolamine.

Genes annotated directly (3):
- PSD1 (phosphatidylserine decarboxylase 1): acts upstream of or within, IEA
- PSD2 (phosphatidylserine decarboxylase 2): acts upstream of or within, IEA
- CHO1 (CDP-diacylglycerol-serine O-phosphatidyltransferase): acts upstream of or within, IEA

Identifier: GO:0006646
Synonyms: phosphatidylethanolamine anabolism; phosphatidylethanolamine biosynthesis; phosphatidylethanolamine formation; phosphatidylethanolamine synthesis
Parent terms: is a phosphatidylethanolamine metabolic process; is a glycerophospholipid biosynthetic process
